Organism: Homo sapiens
Source: PTMsigDB
Category: kinase substrate sites from in vitro kinase-to-phosphosite screens

Substrates and sites (204):
- ABLIM1: S115
- ACACA: S1762
- ACLY: S656
- ADD1: S12
- AEBP2: S141
- AFAP1: S264; S265
- AHNAK: S230; S93; S216
- AKT1: S62
- ANKRD2: T320
- APC: S1921
- ATN1: S101
- ATP1A1: S228
- ATP5IF1: S63
- BAG3: S173
- BCL7C: S126
- BET1L (Bet1 golgi vesicular membrane trafficking protein like): S9
- BIN1 (bridging integrator 1): S267; T276
- C11orf58: S17
- CAD (carbamoyl-phosphate synthetase 2, aspartate transcarbamylase, and dihydroorotase): S1038
- CAMSAP2: S1294
- CBFB: S173
- CBX6: S280
- CDK13: S317; S325
- CEP170: T1533
- CEP43: S160
- CEP44: S331
- CHAF1B: S410
- CKB: S163
- CLIC1: S146
- CLNS1A: T223
- CNOT12: S712; S422; S1383; S1385; S498; S504; S983; S987; S601; T501
- COPB2: S830; T832
- CPS1: S1079
- CTPS1: S574
- CTSB: S216
- CTTN: S417; T399; T401
- DCP1A (decapping mRNA 1A): S487
- DCTPP1: S150
- DDB2: S26
- DDX1: S481
- DDX17: S593
- DIDO1: T1469
- DUT (deoxyuridine triphosphatase): S88
- DYNC1LI1: S510
- EIF2A: S478; T487
- EML4: S144; S146; T897; T899
- ENO1: S272
- ESYT1: T1032
- FASN: S974; S207; T976
- FIP1L1: S422; T420
- FLNA: S2311; S2319
- FNBP1L (formin binding protein 1 like): S443
- FOXK1: S445
- FOXK2: S398
- G3BP1: S231
- G3BP2: T227
- GATAD2B: S122; T120
- GIGYF2: S236
- GLCCI1: S105; S108
- GPI: S107
- GPS1: S481
- GSS (glutathione synthetase): S415
- GTF2F1: T389
- GTF2I: S210
- GTPBP1: S8; S12; S6
- H7C0J3: S311
- HAUS6 (HAUS augmin like complex subunit 6): S517
- HGH1: T388
- HMCES: S50
- HNRNPA3: S333; S334
- HNRNPD: S190; T193
- HNRNPL: S101
- HNRNPU: S252
- HSF1: T367
- HUWE1: S2887; S2888; T2889
- IFI27L1: S5
- IRF2BP2: S175; S240
- JMY: S713
- JPH1: S413
- KHDRBS1: S29; T33
- KIF1B: T601
- KLC1: S460
- KPNA2: S62
- LARP7: S258
- LIMA1: S188
- LIMCH1: S58; T56
- LIN37: S138
- LNPEP (leucyl and cystinyl aminopeptidase): S32
- LRRFIP1: S677
- MAP7D1: S329; T334
- MEPCE: S69
- MKI67: S2105
- MOCOS: S530
- MPST: S15; S17
- MTA2: S435
- MTRR: S171
- NAP1L1: T62
- NAP1L4: T51
- NCOR1: S158
- NCOR2 (nuclear receptor corepressor 2): S67
- NDRG3: S252; S272
- NFIC: S306
- NIBAN2: S678; S683; S628; S633
- NMD3: S462
- NOP14: S96
- NSFL1C: S272; T73
- NSUN2: S716
- O15320-8: S437; S442
- OTUD5: S40
- PABIR1: S143; S147
- PAFAH1B3: T12
- PAGR1: S237
- PARD3: S962
- PATL1: S36
- PCBP1: S189; S190
- PFKM: S636
- PGLS (6-phosphogluconolactonase): S178
- PITPNC1: S254
- PLA2G4A: S724
- PLEKHA5: S363
- PLIN3: S163
- PNISR: S313
- POLR1C: S258
- PPA1: S250
- PPFIBP1: S446
- PPM1A: S289
- PPP1R11: T75
- PPP1R35: S47; S52
- PPP6R3: S772
- PRKAA2: S176
- PRKCSH: S343; S349; S439
- PRP4K: S580
- PRPSAP2: S227
- PSMA5: S16
- PSMC3: S376
- PSMC4: S19; S21
- PXN: S302; S303
- RANBP3: T295
- RBM10: S89
- RBM15: S626
- RBMX: S317; S295
- RCN1 (reticulocalbin 1): T76
- RETREG2: S379
- RPL27: S39
- RPL5: S230; T232
- RPRD2: T321
- RPS14: T107
- RPS2: S190
- RPS20: T6
- RPS27: S11
- RPS6KA3: S715
- RWDD4: S28
- SCRIB: S1448; S504; S1579; S1581
- SEC16A: S1905; S153
- SEC24C: S328
- SETD1A: S470
- SHTN1: S494
- SKIC2: S245
- SLC1A5: S265
- SMC4: S22; S41
- SND1: S781
- SNIP1: S35
- SNTB1: S87
- SPAG9 (sperm associated antigen 9): S194; S1174
- SPTBN1: T2195
- SQSTM1: S24; T269
- SRRM2: S2694; S1320; S1329; S377; S876; S2044
- SRSF2: S26
- SRSF6: S301; S303; S299
- STIP1: S481
- STRIP1: S335
- SUGP1: S409
- TANC1: S270
- TBCC: S330
- TES: T206
- TJP1: S1537
- TNS1: T775
- TOMM70: S91
- TOX4 (TOX high mobility group box family member 4): S152
- TP53BP1 (tumor protein p53 binding protein 1): S380
- TPI1: T214
- TRA2B: T101
- TRIM25: S100
- TRIM28: T415
- TRIP10 (thyroid hormone receptor interactor 10): T302
- TRIP13: S18
- TWF1: S143
- TXLNG: S97
- UBAP2L: S470
- UBE2O: S115
- UBR5: S110
- USP20: T377
- VPS35: S783
- WAC: S422
- WAPL: S221
- WASHC2C: T276
- WBP11: S237
- WDR44: S561
- WNK1: S1014
- ZC3H13: S877
- ZC3H18: T611
- ZC3HAV1: T273
- ZEB1: S634
- ZRANB2 (zinc finger RANBP2-type containing 2): S307; S310

Kinase: DYRK4 (dual specificity tyrosine phosphorylation regulated kinase 4)
